Set: preribosome (GO:0030684)
Species: Caenorhabditis elegans
Database: WormEnrichr library GO Cellular Component 2018
Set type: genes annotated to a Gene Ontology cellular component

Genes (54):
B0280.9, bop-1, byn-1, C06E1.9, C16A3.6, C18A3.3, C34E10.10, C43E11.9, C48B6.2, ddx-15, eif-6, emg-1, F30A10.9, F44G4.1, F53E10.6, F55F8.3, fib-1, H06I04.3, K05C4.5, let-716, lpd-2, lpd-6, nobh-1, nol-10, nol-14,
nol-6, riok-1, riok-2, riok-3, rps-7, rrp-1, rrsr-1, sart-3, snu-13, T20B12.3, T22H9.1, T23D8.3, tag-151, toe-1, utp-11, utp-14, utp-20, W09C5.1, wdr-12, wdr-37, wdr-46, Y41C4A.9, Y45F10D.7, Y53C12B.1, Y61A9LA.10,
Y75B8A.7, ZK795.3, znf-593, znf-622
